Organism: Homo sapiens
Source: GenCC gene-disease validity submissions

Genes (1):
- GAS2 (growth arrest specific 2): limited (autosomal recessive, Ambry Genetics); moderate (autosomal recessive, PanelApp Australia) PMID:33964205

Disease: hearing loss, autosomal recessive 125
Identifier: MONDO:0971152
